Organism: Rattus norvegicus
Source: DrugCentral

Targets (4):
- Pgrmc1 (progesterone receptor membrane component 1): pKi 5.871; membrane receptor
- Adra1a (adrenoceptor alpha 1A): pIC50 5.58; gpcr
- Htr1b (5-hydroxytryptamine receptor 1B): pKi 5.849; gpcr
- Adra1b (adrenoceptor alpha 1B): pKi 6.633; gpcr

Compound: ebastine
